# mortalin

Organism: Homo sapiens
Source: Harmonizome dataset GeneRIF Biological Term Annotations
Set type: biological term
Association: gene-biological term associations from literature-supported statements describing functions of genes
Measurement: association by literature curation

Genes (13):
- APOE (apolipoprotein E)
- AURKA (aurora kinase A)
- BCL2 (BCL2 apoptosis regulator)
- BCL2L1 (BCL2 like 1)
- BRAF (B-Raf proto-oncogene, serine/threonine kinase)
- C9 (complement C9)
- HSPA4 (heat shock protein family A (Hsp70) member 4)
- HSPA9 (heat shock protein family A (Hsp70) member 9)
- HSPD1 (heat shock protein family D (Hsp60) member 1)
- PRKN (parkin RBR E3 ubiquitin protein ligase)
- TP53 (tumor protein p53)
- TP73 (tumor protein p73)
- TTK (TTK protein kinase)
